# regulation of calcium import into the mitochondrion

Organism: Macaca mulatta
Source: Gene Ontology annotations
Aspect: biological process
Evidence codes: IEA electronic annotation

Any process that modulates the frequency, rate or extent of calcium import into the mitochondrion.

Genes annotated directly (3):
- SPG7 (SPG7 matrix AAA peptidase subunit, paraplegin): involved in, IEA
- AFG3L2 (AFG3 like matrix AAA peptidase subunit 2): involved in, IEA
- PSEN2 (presenilin 2): involved in, IEA

Further genes annotated to more specific terms (2):
- MCUB (mitochondrial calcium uniporter dominant negative subunit beta)
- UCP2 (uncoupling protein 2)

Identifier: GO:0110097
Parent terms: is a regulation of calcium ion transmembrane transport
Regulates: regulates calcium import into the mitochondrion
Child terms with annotated genes: negative regulation of calcium import into the mitochondrion (2)
